# negative regulation of transmembrane receptor protein serine/threonine kinase signaling pathway

Organism: Homo sapiens
Source: miEAA, miRPathDB GO Biological process mature

microRNAs (18):
hsa-miR-130a-3p, hsa-miR-145-5p, hsa-miR-146a-5p, hsa-miR-199a-5p, hsa-miR-200b-3p, hsa-miR-200c-3p, hsa-miR-203a-3p, hsa-miR-204-5p, hsa-miR-27a-3p, hsa-miR-34a-5p, hsa-miR-34c-5p, hsa-miR-449a, hsa-miR-4670-5p, hsa-miR-487b-3p, hsa-miR-574-3p, hsa-miR-590-5p, hsa-miR-663a, hsa-miR-9-5p
